# D-glucose uniporter activity

Organism: Bos taurus
Source: Gene Ontology annotations
Aspect: molecular function
Evidence codes: ISS sequence or structural similarity

Enables the transfer of a solute or solutes from one side of a membrane to the other according to the reaction: D-glucose(out) = D-glucose(in).

Genes annotated directly (1):
- SLC2A4 (solute carrier family 2 member 4): enables, ISS

Identifier: GO:0015304
Synonyms: glucose uniporter activity
Parent terms: is a hexose uniporter activity; is a D-glucose transmembrane transporter activity
